Organism: Homo sapiens
Source: Rat Genome Database disease ontology annotations
Evidence codes: IAGP association of genotype and phenotype

Genes annotated directly (1):
- SUFU (SUFU negative regulator of hedgehog signaling): IAGP from ClinVar PMID:25741868

Disease: ocular motor apraxia, Cogan type
An eye disease that is characterized by defective or absent horizontal voluntary eye movements, and defective or absent horizontal ocular attraction movements.
Identifier: DOID:0080849
Synonyms: Cogan's syndrome, type 2; COMA; congenital oculomotor apraxia; congenital saccade initiation failure; Ocular Motor Apraxia; Oculomotor Apraxia, Cogan Type
Parent terms: is a apraxia; is a Cogan syndrome
